IQCB2P
Homo sapiens, miEAA, NPInter mature

microRNAs (4):
hsa-miR-181b-3p, hsa-miR-130a-3p, hsa-miR-4770, hsa-miR-4262
